GO term: Fc-gamma receptor III complex
Species: Canis lupus familiaris
Database: Gene Ontology annotations
Description: A protein complex composed of an Fc-gamma RIII alpha chain and an Fc-epsilon RI gamma chain dimer with or without an Fc-epsilon RI beta chain and additional signaling components. The complex functions primarily as an activating receptor for IgG.
Identifier: GO:0033001
Synonyms: FcgRIII complex
Parent terms: is a Fc receptor complex
Aspect: cellular component
Evidence codes: IBA biological aspect of ancestor; IEA electronic annotation

Genes annotated directly (2):
- CD247 (CD247 molecule): part of, IEA
- FCER1G (Fc epsilon receptor Ig): part of, IBA; IEA
